Relations of Homo sapiens ST6GAL1 in curated interaction databases, through Pathway Commons

ST6GAL1 interacts with ARFGEF3 (IntAct/BioGRID) [PMID 28514442, 33961781]; ATP2A1 (BioGRID) [PMID 33961781]; ATRIP (IntAct/BioGRID) [PMID 28514442, 33961781]; BMP2K (IntAct) [PMID 35452674]; CD22 (HPRD) [PMID 8702538]; CD81 (IntAct) [PMID 32900848]; CEL (HPRD) [PMID 7768954]; CIP2A (BioGRID) [PMID 33961781]; ERGIC2 (IntAct/BioGRID) [PMID 28514442, 33961781]; FUT1 (HPRD) [PMID 7768954]; GLMN (IntAct/BioGRID) [PMID 28514442, 33961781]; HEATR3 (IntAct/BioGRID) [PMID 28514442]; HLA-B (BioGRID) [PMID 33961781]; HLA-C (IntAct/BioGRID) [PMID 28514442]; HOOK2 (IntAct/BioGRID) [PMID 28514442, 33961781]; HSP90B1 (HPRD) [PMID 7768954]; INTS12 (IntAct/BioGRID) [PMID 28514442]; INTS3 (IntAct/BioGRID) [PMID 28514442, 33961781]; PIP4K2A (IntAct/BioGRID) [PMID 28514442, 33961781]; PLAA (BioGRID) [PMID 33961781]; PRMT9 (IntAct/BioGRID) [PMID 28514442, 33961781]; RAD23A (BioGRID) [PMID 19292762]; RIGI (BioGRID) [PMID 32513696]; SAAL1 (IntAct/BioGRID) [PMID 28514442, 33961781]; TGOLN2 (BioGRID) [PMID 35696571].
ST6GAL1 interacts with TNPO3 (IntAct/BioGRID) [PMID 28514442, 33961781]; USP28 (IntAct/BioGRID) [PMID 28514442, 33961781]; WAPL (IntAct/BioGRID) [PMID 28514442, 33961781]; ZRANB1 (BioGRID) [PMID 35944360]; ZYG11B (IntAct/BioGRID) [PMID 28514442, 33961781].